GO term: regulation of establishment or maintenance of cell polarity regulating cell shape
Species: Candida albicans SC5314
Database: Gene Ontology annotations
Description: Any process that modulates the frequency, rate or extent of establishment or maintenance of cell polarity regulating cell shape.
Identifier: GO:2000769
Parent terms: is a regulation of cell shape; is a regulation of establishment or maintenance of cell polarity
Regulates: regulates establishment or maintenance of cell polarity regulating cell shape
Child terms with annotated genes: regulation of establishment or maintenance of bipolar cell polarity regulating cell shape (7); positive regulation of establishment or maintenance of cell polarity regulating cell shape (4)
Aspect: biological process
Evidence codes: IEA electronic annotation

Genes annotated directly (2):
- PKC1 (protein kinase C): acts upstream of or within, IEA
- RHO1 (Rho family GTPase): acts upstream of or within, IEA

Further genes annotated to more specific terms (7):
- CAALFM_C103470CA (putative serine/threonine protein kinase)
- CAS4 (Cas4p)
- CBK1 (serine/threonine protein kinase)
- CKA1 (casein kinase 2 catalytic subunit)
- CST20 (mitogen-activated protein kinase kinase kinase kinase)
- MOB2 (Mob2p)
- SOG2 (Sog2p)
